CellMarker Gene-Cell Type Associations
Organism: Homo sapiens
Source: Harmonizome
Cell type markers across various tissues from human and mouse scRNA-seq

## Regulatory natural killer cell_Blood_Human
Regulatory natural killer cell cell from Blood tissue from Human (CellMarker)
Genes: NCAM1

## Regulatory T(Treg) cell_Oral cavity_Human
Regulatory T(Treg) cell cell from Oral cavity tissue from Human (CL_0000815) (CellMarker)
Genes: CTLA4, FOXP3, IL2RA

## Regulatory T(Treg) cell_Breast_Mouse
Regulatory T(Treg) cell cell from Breast tissue from Mouse (CL_0000670) (CellMarker)
Genes: CD3E, IL2RA

## Regulatory T(Treg) cell_Ovary_Human
Regulatory T(Treg) cell cell from Ovary tissue from Human (CL_0000815) (CellMarker)
Genes: CD4, FOXP3, IL2RA

## Tumor regulatory T cell_Peripheral blood_Human
Tumor regulatory T cell cell from Peripheral blood tissue from Human (CellMarker)
Genes: CCR8, FOXP3, RTKN2

## Regulatory T(Treg) cell_Kidney_Mouse
Regulatory T(Treg) cell cell from Kidney tissue from Mouse (CL_0000815) (CellMarker)
Genes: CD4, FOXP3, IL2RA

## Regulatory CD8+ T cell_Peripheral blood_Human
Regulatory CD8+ T cell cell from Peripheral blood tissue from Human (CellMarker)
Genes: CD3D, CD3E, CD8A, FOXP3

## Regulatory T (Treg) cell_Ascites_Human
Regulatory T (Treg) cell cell from Ascites tissue from Human (CL_0000815) (CellMarker)
Genes: CD4, FOXP3, IL2RA

## Regulatory T(Treg) cell_Cerebrospinal fluid_Human
Regulatory T(Treg) cell cell from Cerebrospinal fluid tissue from Human (CL_0000815) (CellMarker)
Genes: ACKR2, CCR4, CTLA4, FOXP3, IL2RA

## Regulatory T (Treg) cell_Colorectum_Human
Regulatory T (Treg) cell cell from Colorectum tissue from Human (CL_0000815) (CellMarker)
Genes: FOXP3

## Regulatory T(Treg) cell_Intestine_Mouse
Regulatory T(Treg) cell cell from Intestine tissue from Mouse (CL_0000815) (CellMarker)
Genes: CD274, CD4, IKZF2, ITGAE, MALT1

## GrB+ Regulatory B cell_Ovary_Human
GrB+ Regulatory B cell cell from Ovary tissue from Human (CellMarker)
Genes: BSG, CD19, CD38

## Regulatory T(Treg) cell_Lymph_Human
Regulatory T(Treg) cell cell from Lymph tissue from Human (CL_0000815) (CellMarker)
Genes: CTLA4, FOXP3, IL2RA

## B10 Regulatory B cell_Breast_Human
B10 Regulatory B cell cell from Breast tissue from Human (CellMarker)
Genes: CD19, CD24, CD38

## Regulatory T(Treg) cell_Prostate_Human
Regulatory T(Treg) cell cell from Prostate tissue from Human (CL_0000815) (CellMarker)
Genes: FOXP3

## Regulatory T(Treg) cell_Bone marrow_Human
Regulatory T(Treg) cell cell from Bone marrow tissue from Human (CL_0000815) (CellMarker)
Genes: CTLA4, IKZF2, IL10RA, IL2RA, TIGIT

## Regulatory CD4+ T cell_Blood_Human
Regulatory CD4+ T cell cell from Blood tissue from Human (CellMarker)
Genes: CD4, CTLA4, FOXP3, IL2RA, TIGIT

## CD4+CD25+ regulatory T cell_Peripheral blood_Human
CD4+CD25+ regulatory T cell cell from Peripheral blood tissue from Human (CL_0000792) (CellMarker)
Genes: CD4, IL2RA, PTPRC

## Regulatory T(Treg) cell_Sciatic nerve_Mouse
Regulatory T(Treg) cell cell from Sciatic nerve tissue from Mouse (CL_0000815) (CellMarker)
Genes: CD3E, CD4, CTLA4, FOXP3

## Effector regulatory T(eTreg) cell_Peripheral blood_Human
Effector regulatory T(eTreg) cell cell from Peripheral blood tissue from Human (CellMarker)
Genes: CD4, IL2RA

## Regulatory CD25+ T cell_Peripheral blood_Human
Regulatory CD25+ T cell cell from Peripheral blood tissue from Human (CellMarker)
Genes: CD4, IL2RA

## Regulatory innate lymphoid cell_Kidney_Human
Regulatory innate lymphoid cell cell from Kidney tissue from Human (CL_0001065) (CellMarker)
Genes: IL10, IL7R, KLRB1

## Resting regulatory T cell_Liver_Human
Resting regulatory T cell cell from Liver tissue from Human (CellMarker)
Genes: FOXP3, IL2RA, LEF1

## Regulatory CD8+ T cell_Uterus_Human
Regulatory CD8+ T cell cell from Uterus tissue from Human (CellMarker)
Genes: FOXP3

## Regulatory CD4+ T cell_Intestine_Human
Regulatory CD4+ T cell cell from Intestine tissue from Human (CellMarker)
Genes: CD3D

## Regulatory CD8+ T cell_Undefined_Human
Regulatory CD8+ T cell cell from Undefined tissue from Human (CL_0000795) (CellMarker)
Genes: CD28, CD8A, IL10

## Regulatory T(Treg) cell_Salivary gland_Human
Regulatory T(Treg) cell cell from Salivary gland tissue from Human (CL_0000815) (CellMarker)
Genes: CTLA4, IL2RA

## Eomesodermin homolog(EOMES)+ regulatory T cell type 1_Colorectum_Human
Eomesodermin homolog(EOMES)+ regulatory T cell type 1 cell from Colorectum tissue from Human (CellMarker)
Genes: CHI3L2

## Regulatory myeloid_Undefined_Mouse
Regulatory myeloid cell from Undefined tissue from Mouse (CellMarker)
Genes: ADGRE1, ARG1

## Regulatory T(Treg) cell_Gall bladder_Human
Regulatory T(Treg) cell cell from Gall bladder tissue from Human (CL_0000815) (CellMarker)
Genes: FOXP3

